# PMC7518873-abb0205 Table S1.xls-TFEB Targets-Ensembl TFEB

Organism: Homo sapiens
Source: Enrichr library Rummagene transcription factors
Set type: gene sets mined from supplementary tables of open-access papers
Resource: https://rummagene.com/

Genes (557):
AFF4, IGF2BP1, SASH1, NEUROD2, ATP6V0D1, GPR158, H2BC13, POFUT2, NDUFAF5, NFATC1, EDRF1, ATP6V1F, ACBD3, ATG2A, ITSN2, SIRT1, LRGUK, LRRC41, GAD1, SLC17A5, FNDC3A, SNAP47, POLR1B, DDIT3, DDX42,
HSPB8, DHX16, RAD54L2, SULT2A1, ERCC3, SEPTIN3, RARA, TNFRSF10D, CORO1C, RPS6KA1, ARFGEF2, ECD, GORASP2, PRKD2, SACM1L, HELZ, GABARAPL2, NEU1, TRPV3, PDE4DIP, TINCR, CYP20A1, UCK1, VAMP8, TEC,
PRKCD, PXDC1, CSNK1D, AKAP8, TP53BP2, UBAP2L, PPT1, CLN3, GPRC5A, CERT1, DHX34, SACK1B, PTPRM, CLTC, ARHGAP26, BRD4, WBP2, MARVELD3, CHD4, COMMD10, NCOA3, HSD17B14, SRRM3, TBC1D14, ARL8A,
LARP1, GATAD2B, MLPH, HERC4, TBC1D13, QPRT, CHAT, LRRC37A, M6PR, WASHC2A, IFRD1, RNF220, RANBP3, CCDC120, ABRACL, SLC25A48, ACP5, PCDH1, NSUN5P2, NF2, SCN1B, ASXL2, SPAG9, B3GNT9, RANBP10,
ANKRD12, TMBIM6, GDF11, SLC25A36, SMCR8, ORMDL3, INCA1, IGFLR1, CPNE4, DDX17, PIP4P1, PLA2G4C, ADM, CSRNP2, MAP3K1, SUGP2, IRF5, OSBPL2, CPPED1, TNFRSF10C, CDC25B, UAP1L1, EEPD1, EIF4G1, HINT3,
RBM20, ATF5, DHX58, INSYN1, ZNF622, LANCL2, SCAMP5, MAPK1, ANKRD6, PIP5K1A, C1R, ORAI2, DAPK1, MRPL37, CYP2S1, MAF, ZNF385A, INO80D, POLR3A, SUPT7L, NMNAT2, MAFF, WHAMM, GRM4, RTCA,
SGSH, HDAC9, ZNF585A, GRIN2D, LSM12, TEX10, PPARD, LMTK3, DDX23, HMCES, YTHDF2, LAMP1, FNDC5, ENAH, LCP1, WIPF2, LRRC37A2, NOM1, MAFG, GID8, WWC1, CYBRD1, TAF1C, FUT1, PRSS8,
POPDC1, SWAP70, EXOC6B, RHOQ, CAP1, HPCA, SRSF4, NFKBID, CDK15, DCTN4, TRIP6, ANK1, TMEM115, MTO1, CUL5, ATXN1L, PTGES, WDR43, MAD2L1BP, AHRR, NUDT9, ZCCHC8, IFI30, PTRHD1, GET3,
FICD, CHRNB2, ATP6V1H, ATP1A3, GALM, PLEKHM1, GDAP1, GALNT5, PDXK, KCNJ12, ARHGEF18, GAL3ST4, AP3D1, SAT2, PLXNA2, CTSK, GSN, TMEM192, SEC13, HNRNPF, B3GNT2, PEX13, SAMD8, ASAH1, TRIB3,
POLR1F, SMAD3, RIMOC1, ZNF880, NKIRAS2, SLC25A44, NFAT5, FTL, B3GNT8, GTF2B, DNAJA2, LPIN2, CREB3, ZNF282, MED10, SCG3, SNCAIP, FGD3, TATDN2, IDH3B, KCNJ18, PPM1H, ANAPC1, VPS35, PLPP3,
HEXIM1, SAP30BP, UBE4A, PKIB, LRRC37B, IRF2BP2, CDHR1, GPR19, DIDO1, CCDC178, BMPR2, SLC41A1, DCDC2, AMHR2, GIPC1, WNK3, CNOT4, MCUR1, TXLNB, SYT5, RRAGC, SYN3, EXOC7, CHIC1, LURAP1L,
TSC1, SLC38A7, ZNF207, GPATCH3, ARSK, ANKRD40, PLD6, SQSTM1, PSMC4, VSTM2L, MSX2, PABPC4, TLK2, DOCK8, KLC3, ELOF1, ATXN2, FUCA2, NAGLU, PLEKHB2, SOAT1, RHOBTB1, SOX6, PDXDC2P, CD2BP2,
CREBZF, ASB6, CD68, ZNF585B, TNFRSF10B, UQCRFS1P1, RAB35, CD177, GAPVD1, GNS, RUNDC1, CDIP1, MYLIP, CC2D1B, SNX19, CDK12, RELCH, CC2D1A, ALPK3, PSAP, ITPKB, PEA15, CCNG1, PRMT2, ILRUN,
RAB9A, SCN3B, EFNA3, CD164, CCNK, PDP2, SLC35F6, ABRAXAS2, AP1G1, GPATCH1, ITFG2, KHDC4, SCAF4, BHLHE40, PGAP4, GALNT14, ARL8B, PDCD6IP, RALB, SAE1, HSD11B2, ACTR1A, COPS5, TNFRSF10A, RAB3GAP1,
IMP3, OAT, HSBP1L1, MPP2, TBX3, NUDT5, IL11, TSPAN11, SLC38A1, VTI1A, EEIG1, MON2, JMJD6, PDGFA, SRRM1, GOT2, BEX3, CRLF3, PPRC1, MARVELD2, ZC3H11A, MFGE8, KCNK6, VGF, SPNS1,
TAF4B, RAB11FIP1, RAB1A, CDC25A, UBR2, RBM33, SLC6A8, ZGPAT, RLF, NANP, RASA4, POLR2C, VDR, BCL2L1, PLIN2, NFX1, FBXO22, ABR, WSB1, SHPK, DTNBP1, DDX47, GADD45A, ACOX1, TRMU,
VPS26A, USP32, KIF21B, FAM53C, PIAS1, RASA4B, RRAGD, SLC20A1, TSFM, VPS18, UBE2Q1, ZSWIM6, WASHC2C, EIF4H, SRP68, FBXO31, ACYP2, THUMPD2, PER3, UBE2B, DDX46, ERP29, SPRING1, SLC35D1, RAP1GAP,
FDX2, PDE12, TRUB1, LRRC37A3, ANKLE2, ZBTB2, NPHS1, CABLES1, CDK4, DHX9, ZC3HAV1, TOR1AIP2, PPP1R15B, SENP5, CENPT, SETD2, DDHD1, UNC50, CEMIP, NSUN2, VPS11, PDXDC1, RHBDF1, GET4, AKAP10,
KCNJ4, TMPRSS2, NRBP1, NSUN5, MTF1, DLL3, DPY30, MIEN1, CLK1, DAPK3, CELF1, USF2, TMBIM1, RGL1, LASP1, CLTA, UQCRFS1, NRDE2, ERAL1, GCC1, HOMER3, PIK3C3, GLOD4, FEM1B, PIK3CD,
TMEM91, ARHGAP35, EML2, CRKL, MBD1, ZC3H11B, DVL2, ZBTB40, YTHDF1, RABGEF1, PAF1, HLA-DMB, PLXDC1, NFXL1, PRKCA, SPECC1, PPP1R15A, ATG14, MCOLN3, COPB1, HS3ST2, TNRC6A, TANGO2, PIM1, EIF3D,
CEP250, SNX30, SHANK1, ZNF426, CHP2, PPP6C, PET117, STING1, SON, HADHB, ZNF541, KLHL11, EIF3A, FAM50A, GOLGA3, IRGQ, GTPBP4, GADD45G, PHAX, LZTS2, BRSK1, TAF6L, USP6, MGA, KANSL1,
RUFY3, ZFAND5, DPP9, TP53INP2, DNAJC6, NMRK2, SNRNP70, MICAL1, AXIN2, CPEB3, DMKN, FLCN, SFXN3, DLX4, SAFB, COPB2, MARK4, LRRC59, IL10RB, VPS53, TTC39A, TNRC6B, REPIN1, POLDIP2, CCDC6,
COL5A3, ETV3, AP5Z1, DHX30, WDFY1, TRIP10, GOSR1

Study: PMC7518873
